# all-trans-retinol dehydrogenase (NADP+) activity

Organism: Xenopus laevis
Source: Gene Ontology annotations
Aspect: molecular function
Evidence codes: IEA electronic annotation

Catalysis of the reaction: all-trans-retinol + NADP+ = all-trans-retinal + NADPH + H+.

Genes annotated directly: enables, IEA (6):
- dhrs3.L (dehydrogenase/reductase (SDR family) member 3 L homeolog)
- rdh10.S (retinol dehydrogenase 10 S homeolog)
- rdh13.L (retinol dehydrogenase 13 (all-trans/9-cis) L homeolog)
- dhrs3.S (dehydrogenase/reductase (SDR family) member 3 S homeolog)
- rdh20.L (retinol dehydrogenase 20 L homeolog)
- rdh10.L (retinol dehydrogenase 10 L homeolog)

Identifier: GO:0052650
Synonyms: NADP-retinol dehydrogenase activity
Parent terms: is a alcohol dehydrogenase (NADP+) activity
